Superoxide dismutases (SOD)
Drosophila melanogaster, FlyBase gene groups

Identifier: FBgg0001028
Parent terms: subgroup of Oxidoreductases (OXR)

Members (4):
Sod3 Sod1 Sod2 Rsod
